# PD228251

Organism: Homo sapiens
Source: Probes & Drugs

Targets (7):
- ALDH1A1 (aldehyde dehydrogenase 1 family member A1): biochemical pActivity 4.6
- LEF: biochemical pActivity 4.9
- MAPT (microtubule associated protein tau): biochemical pActivity 4.75
- NPC1 (NPC intracellular cholesterol transporter 1): biochemical pActivity 5.45
- RECQL (RecQ like helicase): biochemical pActivity 5.8
- SMN1 (survival of motor neuron 1, telomeric): biochemical pActivity 4.95
- TSHR (thyroid stimulating hormone receptor): biochemical pActivity 4.5
